Organism: Macaca mulatta
Source: Gene Ontology annotations
Aspect: biological process
Evidence codes: IEA electronic annotation

Genes annotated directly (1):
- SOAT1 (sterol O-acyltransferase 1): involved in, IEA

Further genes annotated to more specific terms (1):
STARD4

GO term: cholesterol storage
The accumulation and maintenance in cells or tissues of cholesterol, cholest-5-en-3 beta-ol, the principal sterol of vertebrates and the precursor of many steroids, including bile acids and steroid hormones.
Identifier: GO:0010878
Parent terms: is a lipid storage
Child terms with annotated genes: cholesterol transport involved in cholesterol storage (1)
